SABVL(WBbt:0004998)
Caenorhabditis elegans, WormEnrichr library Anatomic Associations WormBase 2018

Set type: genes associated with an anatomical structure

Genes (17):
- bnc-1 (Basonuclin zinc finger protein homolog)
- cho-1 (High-affinity choline transporter 1)
- ddr-2 (Discoidin domain-containing receptor tyrosine kinase B)
- del-1 (Amiloride-sensitive sodium channel subunit alpha;Degenerin del-1)
- fax-1 (Nuclear hormone receptor family member fax-1)
- flp-11 (SPLDEEDFAPESPLQ-amide)
- glr-4 (GLutamate Receptor family (AMPA))
- inx-8 (Innexin-8)
- madd-4 (Protein madd-4)
- ser-2 (G-protein coupled receptors family 1 profile domain-containing protein;Tyramine receptor Ser-2)
- sng-1 (Synaptogyrin homolog 1)
- sup-1 (Protein SUP-1)
- syg-1 (Ig-like domain-containing protein;Synaptogenesis protein syg-1)
- unc-17 (Vesicular acetylcholine transporter unc-17)
- unc-3 (Transcription factor unc-3)
- unc-4 (Homeobox protein unc-4)
- unc-8 (Degenerin unc-8)
